ZNF594 (Homo sapiens): relations recorded in curated interaction databases

ZNF594 interacts with ANKRD36B (BioGRID) [PMID 33961781]; FBLN2 (BioGRID) [PMID 33961781]; FMR1 (IntAct) [PMID 31413325]; GOLGA2 (IntAct/BioGRID/HPRD) [PMID 16169070]; LTBP2 (BioGRID) [PMID 33961781]; NOTCH2 (BioGRID) [PMID 33961781]; USP7 (BioGRID) [PMID 25925205].